Organism: Mus musculus
Source: Enrichr library Allen Brain Atlas
Set type: genes expressed above or below the brain average in a brain structure
Resource: http://www.brain-map.org/

Up-regulated or higher (301):
Abhd12b, Acsl3, Adamts15, Adamts19, Adarb1, Adarb2, Adgra1, Adgrf1, Adra2b, Afap1, Agfg1, Amotl1, Amt, Anapc7, Ankrd34c, Apol6, Arid5b, Arl3, Asf1a, Asgr2, Atp10a, Atp11a, Atp11c, Avpi1, Axin2,
B4galt5, Bmal1, Bok, Brd1, Brdt, Btnl2, C11ORF65, C11ORF88, C12ORF45, C15ORF26, C17ORF74, C1qtnf6, C1qtnf7, C2ORF88, C9ORF142, Cacna1c, Cacna1g, Cacnb2, Cacng4, Cacng5, Capn13, Ccdc134, Ccdc136, Ccdc18, Ccdc28a,
Cdkl1, Cemip2, Chrna4, Chst10, Chst8, Clmn, Cnksr3, Cntn4, Col12a1, Col25a1, Col2a1, Colec11, Creg1, Ctnnb1, Ctnnbip1, Ctnnd1, Ctrc, Cxcl5, Ddah1, Ddhd1, Cit, Dixdc1, Dop1a, Dsg3, Dus4l,
Elf1, Elmo1, Eml1, Endou, Epha1, Ero1b, Esyt2, Ets1, Fam20c, Fem1c, Fgf7, Fign, Flnb, Frmpd4, Fryl, Gabra4, Gabrd, Galk2, Galnt17, Gask1a, Gbx2, Rgs16, Gdf11, Gjc1, Gkn2,
Gnb3, Gpr12, Gpr151, Gpr153, Gpr4, Gprin2, Grid2ip, Grk5, Grm1, Gss, Gsto2, Gtf2ird1, Hip1r, Hjv, Hook1, Hrh3, Igsf21, Inpp4b, Inpp5a, Iqub, Irag1, Itgbl1, Kcna4, Kcnc2, Kcnj12,
Kitl, Klf6, L1cam, Lef1, LHFP, Lin28b, Lin9, LOC102288414, Lrp10, Lrrtm1, Lrtm2, Lsm6, Ly6g6c, Lypd6, Lyrm4, Maob, Map3k8, Gckr, Marco, Mbip, Mcub, Meox2, Mical2, Mif4gd, Mospd2,
Mpzl3, Mrps28, Myo1b, Myo3b, Ndc80, Necab1, Nherf1, Nin, Nod2, Nptx2, Nrip3, Nt5dc3, Ntng1, Oc90, Ofd1, Oprm1, Or14j1, Or4c3, Or4d5, Or6n1, Osbpl3, Osbpl5, Otx2, Oxsr1, Pak1ip1,
Pakap, Pcdha5, Pcdhgc3, Pde7b, Pdp1, Pepd, Phactr4, Phlpp1, Pkmyt1, Plcb4, Plekha7, Plekhg1, Plin4, Pmvk, Ppm1n, Ppp4r4, Prkcd, Prkch, Prkg2, Prox1, Prr11, Pstpip1, Ptpn14, Ptpn3, Ptpn4,
Ptpn7, Rab37, Rab3c, Rad50, Ramp3, Rasl11a, Rbfox1, Rbm45, Rbms1, Rcsd1, Retreg1, Rev1, Rhbdd3, Rhobtb3, Rims3, Ripk4, Rnf220, Rora, Rreb1, Rrm2, Rtl3, Samd5, Scai, Sdk2, Secisbp2l,
Septin10, SERPINB4, Setbp1, Setd7, Sh3d19, Shank3, Shc3, Shisa9, Shisal1, Slc23a2, Slc28a1, Slc29a1, SLC35E2B, Slc7a13, Slc7a8, Slitrk6, Sntb1, Snx29, Snx31, Socs6, Spg21, Sptlc2, Srgap1, Srxn1, St3gal4,
St6galnac3, Stard6, Stk32b, Stox1, Stx5a, Stxbp4, Styxl2, Susd3, Syt9, Taf1, Tafa4, Tanc1, Tbck, Tcf7l2, Tecta, Tektl1, Tex101, Tfpi2, Thsd7b, Timp3, Tln2, Tlr9, Tmem127, Tmem163, Tmem236,
Tnfrsf18, Tnnt1, Togaram2, Trpc3, Trpm6, Tspan14, Ttc19, Ube2e1, Umodl1, UTP14C, Vangl1, Vgll2, Wnk2, Wnt5b, Xkr9, Xrra1, Xylt2, Zap70, Zbp1, Zcchc3, Zdhhc22, Zfhx3, Zfp423, Zfp579, Zfp804a,
Zmat4

Down-regulated or lower (300):
Acap1 Adam11 Adam33 Adat2 Adcy3 Adcy7 Adgrl2 Aff4 Agtr1a Alcam Ap1g2 Aplnr Apoc2 Aqp9 Arhgap22 Arnt2 Arx Aspdh Asphd2 Atp13a3 Atp2b4 B4galt6 Batf3 Bcl7b Bdkrb1
Best2 Brd8 C17ORF62 C5ar1 Cabp7 Hpca Cacna1h Cckar Cd200r1 Cd38 Cdh23 Cdk2ap1 Cdkn2b Cdkn2c Cdt1 Cdx2 Chchd6 Chst15 Cip2a Clip4 Cmtm3 Cmtm4 Cnr1 Cntd1 Col6a1
Crhr1 Crtac1 Crybb1 Csk Ctf1 Dhrs7 Dkkl1 Dlg2 Dlx2 Dlx5 Dnajb12 Dner Gpt Dpf2 Dppa5a Dpysl4 Dtnbp1 E2f3 Ell3 Elovl3 Entpd6 Erap1 Erbb2 Erbb4 Erlin2
Etv3 Fbn1 Fgf4 Fgl2 Fhl5 Flt1 Fosl2 Fscn2 Fundc1 Fuz Gad1 Gad2 Galk1 Gins4 Gjd2 Gle1 Glis2 Gmfb Gmppa Gna15 Gnaz Gng11 Gphn Gpr171 Gpr37
Gpr85 Grem2 Grxcr2 Gstm4 Gtf2h2 Gtf2h4 Guca1b GZMH Has2 Hcrtr1 Hdac7 Hectd2 Hepacam Hmox1 Hpcal1 Hspa14 Htra1 Iapp Ido1 Igf2bp3 Igsf3 Ilf2 Ints7 Ipmk Irf9
Irx4 Itfg1 Izumo1r Kcnc4 Kcnip1 Kcnk13 Kcnv2 KIAA0895 Kif12 Kifc1 Klhl8 Krt7 L2hgdh Lap3 Lefty1 LGALS9B Lifr Lipc Lman1 Lmo2 Lpp Lrrc66 Lrrc8e Lsm4 Lysmd2
Mapre1 Mc4r Mcm3ap Mcrip2 Meis2 Mfsd6l Mlc1 Mtf2 Mtfr1 Mthfd2 Muc5b Muc6 Mylpf Naa10 Ncr1 Negr1 Neto1 Nfia Nfxl1 Ngef Nptx1 Nrap Nutf2 Olfml2b Omg
Or51d1 Or51f2 Otud6b P2ry12 Pan3 Papola Pard3 Parm1 Pax9 Pde11a Pdgfd Pdia3 Penk Pfdn1 Pfkfb3 Phactr1 Pipox Pkia Pkig Pla2g10 Plaat3 Plcz1 Ppp1r7 Prelid3a Prkacb
Prkci Rax Proc Pthlh Rabl3 Rasgef1c Rassf8 Rbbp8 Rbck1 Rbmx2 Rcan1 Reln Rerg Retn Rgs10 Rimklb Rnf139 Rnf40 Rpl35a Rps12 Rps6ka6 Rrp36 S1pr1 Samd4 Scg3
Sla Serpini1 Sgcd Sgpp1 Sigmar1 Six1 Slc10a6 Slc16a14 Slc16a4 Slc19a2 Slc22a13 Slc22a5 Slc26a6 Slc26a8 Slc2a5 Slc32a1 Slc35a4 Slc35b2 Slc35f1 Slc35h1 Nat2 Slc5a3 Slc6a1 Snrnp27 Soat2
Socs5 Sorcs1 Srgap3 Srsf11 Ssbp2 Ssr1 Sst Sstr3 Taf4b Taf5 Tent5a Terf2ip Tfap2a Tgm6 Timm50 Tle3 Tmed4 Tmeff1 Tmem140 Tmem147 Tmem218 Tmprss11d Tmprss6 Tmt1b Tnfrsf12a
Tnpo1 Top2b Tor1b Tpp1 Traf3ip3 Trappc2l Trerf1 Trh Trpc7 Ttl Tulp4 Ubxn8 Ugp2 Usp25 Vamp4 Vangl2 Vill Washc1 Wdr18 Xk Zdhhc20 Zfp202 Zfp354a Zfp82 Zg16

Gene set: Mediodorsal nucleus of the thalamus, central part
